# intestinal epithelial cell maturation (GO:0060574)

Organism: Mus musculus
Source: miEAA, GO Annotations indirect mature

microRNAs (20):
mmu-miR-101a-3p, mmu-miR-101b-3p, mmu-miR-106a-5p, mmu-miR-107-3p, mmu-miR-129-5p, mmu-miR-144-3p, mmu-miR-17-3p, mmu-miR-188-3p, mmu-miR-199a-5p, mmu-miR-20b-5p, mmu-miR-210-3p, mmu-miR-31-5p, mmu-miR-344d-3p, mmu-miR-344e-3p, mmu-miR-369-3p, mmu-miR-374b-5p, mmu-miR-410-3p, mmu-miR-5101, mmu-miR-669f-3p, mmu-miR-673-5p
